Organism: Homo sapiens
Source: Harmonizome dataset Pathway Commons Protein-Protein Interactions
Set type: interacting protein
Association: protein-protein associations from low-throughput or high-throughput protein-protein interaction data
Measurement: association by data aggregation

Genes (32):
- AKAP11 (A-kinase anchoring protein 11)
- RADIL (Rap associating with DIL domain)
- CDC37 (cell division cycle 37, HSP90 cochaperone)
- AKAP9 (A-kinase anchoring protein 9)
- RPL23A (ribosomal protein L23a)
- EIF4E (eukaryotic translation initiation factor 4E)
- PTGES3 (prostaglandin E synthase 3)
- HSP90AA1 (heat shock protein 90 alpha family class A member 1)
- SNRPB2 (small nuclear ribonucleoprotein polypeptide B2)
- TP53 (tumor protein p53)
- GSKIP (GSK3B interacting protein)
- ASPM (assembly factor for spindle microtubules)
- GEMIN2 (gem nuclear organelle associated protein 2)
- H3C15 (H3 clustered histone 15)
- SF3A1 (splicing factor 3a subunit 1)
- CLASP2 (cytoplasmic linker associated protein 2)
- MYH1 (myosin heavy chain 1)
- MYH6 (myosin heavy chain 6)
- AHI1 (Abelson helper integration site 1)
- EPB41L3 (erythrocyte membrane protein band 4.1 like 3)
- PEBP1 (phosphatidylethanolamine binding protein 1)
- GSK3B (glycogen synthase kinase 3 beta)
- ZNF512B (zinc finger protein 512B)
- AXIN1 (axin 1)
- RPS14 (ribosomal protein S14)
- CMBL (carboxymethylenebutenolidase homolog)
- SMC4 (structural maintenance of chromosomes 4)
- VPS26A (VPS26 retromer complex component A)
- IGF2BP1 (insulin like growth factor 2 mRNA binding protein 1)
- RB1 (RB transcriptional corepressor 1)
- HNRNPL (heterogeneous nuclear ribonucleoprotein L)
- UBC (ubiquitin C)

Gene set: SMYD2
SET and MYND domain containing 2. SET domain-containing proteins, such as SMYD2, catalyze lysine methylation (Brown et al., 2006 [PubMed 16805913]).[supplied by OMIM, Nov 2008] (NCBI Entrez Gene Database, 56950)
Link: http://www.ncbi.nlm.nih.gov/gene/56950
